Organism: Homo sapiens
Source: Probes & Drugs

Targets (34):
- ADRA2A (adrenoceptor alpha 2A): biochemical pActivity 7.13
- ADRA2B (adrenoceptor alpha 2B): biochemical pActivity 6.47
- ADRA2C (adrenoceptor alpha 2C): biochemical pActivity 6.22
- ADRB1 (adrenoceptor beta 1): biochemical pActivity 6.23
- ADRB2 (adrenoceptor beta 2): biochemical pActivity 6.86
- CHRM1 (cholinergic receptor muscarinic 1): biochemical pActivity 5.57
- CHRM2 (cholinergic receptor muscarinic 2): biochemical pActivity 5.7
- CHRM3 (cholinergic receptor muscarinic 3): biochemical pActivity 5.85
- CHRM4 (cholinergic receptor muscarinic 4): biochemical pActivity 6.24
- CHRM5 (cholinergic receptor muscarinic 5): biochemical pActivity 5.66
- DRD1 (dopamine receptor D1): biochemical pActivity 5.01
- HRH1 (histamine receptor H1): biochemical pActivity 5.76
- HTR1A (5-hydroxytryptamine receptor 1A): biochemical pActivity 5.3
- HTR1B (5-hydroxytryptamine receptor 1B): biochemical pActivity 7.49
- HTR1D (5-hydroxytryptamine receptor 1D): biochemical pActivity 7.49
- HTR1E (5-hydroxytryptamine receptor 1E): agonist; biochemical pActivity 5.65
- HTR1F (5-hydroxytryptamine receptor 1F): agonist; biochemical pActivity 5.8
- HTR2A (5-hydroxytryptamine receptor 2A): agonist; biochemical pActivity 8.3; cellular pActivity 7.87
- HTR2B (5-hydroxytryptamine receptor 2B): agonist; biochemical pActivity 7.65; cellular pActivity 8.15
- HTR2C (5-hydroxytryptamine receptor 2C): agonist; biochemical pActivity 8.6; cellular pActivity 7.34
- HTR3A (5-hydroxytryptamine receptor 3A): biochemical pActivity 7.49
- HTR3B (5-hydroxytryptamine receptor 3B): biochemical pActivity 7.49
- HTR4 (5-hydroxytryptamine receptor 4): biochemical pActivity 7.49
- HTR5A (5-hydroxytryptamine receptor 5A): biochemical pActivity 7.49
- HTR5BP (5-hydroxytryptamine receptor 5B, pseudogene): biochemical pActivity 6.0
- HTR6 (5-hydroxytryptamine receptor 6): biochemical pActivity 5.68
- HTR7 (5-hydroxytryptamine receptor 7): biochemical pActivity 5.24
- LMNA (lamin A/C): biochemical pActivity 8.85
- MAOA (monoamine oxidase A): biochemical pActivity 4.36
- NFO: biochemical pActivity 6.35
- PMP22 (peripheral myelin protein 22): biochemical pActivity 4.17
- SIGMAR1 (sigma receptor chaperone 1): biochemical pActivity 5.07
- SLC6A4 (solute carrier family 6 member 4): biochemical pActivity 6.16
- TMEM97 (transmembrane protein 97): biochemical pActivity 5.04

Compound: DOI
